# NPHP1

Organism: Homo sapiens
Source: miEAA, miRTarBase mature

microRNAs (21):
hsa-miR-1224-3p, hsa-miR-1234-3p, hsa-miR-125a-3p, hsa-miR-150-5p, hsa-miR-3663-5p, hsa-miR-371a-5p, hsa-miR-371b-5p, hsa-miR-372-5p, hsa-miR-373-5p, hsa-miR-378a-5p, hsa-miR-3934-5p, hsa-miR-6131, hsa-miR-616-5p, hsa-miR-640, hsa-miR-6778-3p, hsa-miR-6790-3p, hsa-miR-6821-3p, hsa-miR-6843-3p, hsa-miR-6848-3p, hsa-miR-7107-5p, hsa-miR-764
